Set: Edwards syndrome
Species: Homo sapiens
Database: Enrichr library Rare Diseases GeneRIF ARCHS4 Predictions
Set type: genes associated with a disease
Resource: https://www.ncbi.nlm.nih.gov/gene/about-generif

Genes (200):
ABCA6, ABCA9, AC008072.1, AC156455.2, ACOT11, ADAMTSL3, AGO3, AKAP9, ANKRD36, AP002962.1, AP4S1, ARHGAP28, ARID1B, ARID2, ASB3, ASPA, ASTN2, ATP9B, BLOC1S6, C2orf81, C4orf36, CCDC122, CCDC150, CCDC169, CCDC30,
CEP112, CEP126, CFAP221, CFAP54, CFAP69, CHD7, CLIP1, CLN5, CNTNAP3B, CORIN, CPLANE1, CRX, CSPG4P12, CYSLTR1, DCDC1, DMAC2L, DNAH7, DNAJC10, DNAL1, DST, EFCAB3, EFCAB6, EFHC1, EP400P1, EPB41L4A,
FAM221A, FAM227A, FAM228B, FAM241A, FAM47E, FBXO48, FER, FGD4, FKBP9, FLRT2, FOXL2NB, FRK, FSIP2, FZD3, GABPB2, GHR, GK5, GLIPR1L2, GNRHR2, GSTO2, GTF2IP7, GTF2IRD2, HCAR1, HNRNPA1P54, HOOK3,
HTN1, IFT38, IFT81, INTU, KANSL1L, KATNAL1, KCNE4, KCNJ5, KCNV1, KIAA1328, KIAA2012, LCLAT1, LHFPL5, LINC02898, LRCH3, LRIG2, MBD5, MCF2L2, MIPOL1, MMS22L, MORC4, MORN3, MPDZ, MPV17L, MTRFR,
MYLK3, N4BP2L2, NCMAP, NEDD4, NF1, NOPCHAP1, NXNL2, ODF2L, OLA1P3, OPA3, ORC4, PACRGL, PCDHA4, PCDHGA8, PDE6A, PEAK1, PGM5P2, PIAS2, PKD1L2, PLEKHA1, PLEKHA5, PLIN5, POLN, POU5F2, REV3L,
RFX3, RGPD5, RILPL1, RNFT2, RO60, RP11-153M7.3, RP11-15G8.1, RP11-307A17.2, RP11-455G16.1, RP11-568K15.1, RP5-1000K24.2, RPAP2, RPS6KA5, RSPH3, SANBR, SBF2, SCAND2P, SFT2D2, SHISA9, SHPRH, SLC14A2, SLC25A16, SMAD2, SPAG16, SPATA6L,
SPINK9, SPTLC3, SRGAP3, STARD9, STK33, TCAF2, TCF23, TCTN1, TCTN2, TEX9, TIGD1, TMEM106B, TMEM182, TMEM212, TMEM213, TMEM45A, TOGARAM1, TOGARAM2, TOR1AIP2, TTC3, UBN2, UBXN2A, UGGT2, USP33, USP8,
VPS13B, VSTM4, WDPCP, WTIP, ZBTB20, ZBTB8A, ZBTB8B, ZC3H11D, ZC3H6, ZDHHC15, ZKSCAN1, ZNF264, ZNF280D, ZNF37A, ZNF382, ZNF431, ZNF442, ZNF445, ZNF471, ZNF519, ZNF587, ZNF621, ZNF793, ZNF891, ZSCAN30
